Organism: Mus musculus
Source: Gene Ontology annotations
Aspect: biological process
Evidence codes: IBA biological aspect of ancestor; IEA electronic annotation; ISO sequence orthology; ISS sequence or structural similarity

Genes annotated directly (2):
- Ada (adenosine deaminase): involved in, IBA
- Hprt1: involved in, ISS; IEA; ISO

GO term: hypoxanthine salvage
Any process that generates hypoxanthine, 6-hydroxy purine, from derivatives of it without de novo synthesis.
Identifier: GO:0043103
Parent terms: is a purine nucleobase salvage; is a hypoxanthine biosynthetic process
